Organism: Homo sapiens
Source: miEAA, miRTarBase mature

microRNAs (3):
- hsa-miR-4713-5p
- hsa-miR-629-3p
- hsa-miR-6867-3p

microRNA set: PSTPIP1
